Organism: Homo sapiens
Source: Harmonizome dataset GO Biological Process Annotations 2015
Set type: biological process

Genes (27):
STXBP2, ADORA3, FERRY3, IL13, VAMP2, HMOX1, GAB2, FGR, UNC13D, SNX6, CD300A, ADORA2B, FCER1A, PDPK1, RABGEF1, FES, VAMP8, CRHR1, SNX4, VAMP7, FER, FOXF1, MS4A2, FCER1G, SYK,
VAMP3, LYN

Set: regulation of mast cell degranulation
Any process that modulates the frequency, rate, or extent of mast cell degranulation. (Gene Ontology, GO_0043304)
Link: http://amigo.geneontology.org/amigo/term/GO:0043304
